Organism: Homo sapiens
Source: Harmonizome dataset HMDB Metabolites of Enzymes
Set type: metabolite
Association: protein-metabolite associations by manual literature curation
Measurement: association by literature curation

Genes (34):
- APOA1 (apolipoprotein A1)
- APOA4 (apolipoprotein A4)
- APOA5 (apolipoprotein A5)
- APOB (apolipoprotein B)
- APOC3 (apolipoprotein C3)
- APOE (apolipoprotein E)
- CD36 (CD36 molecule (CD36 blood group))
- CEL (carboxyl ester lipase)
- CES1 (carboxylesterase 1)
- CETP (cholesteryl ester transfer protein)
- CPT1A (carnitine palmitoyltransferase 1A)
- CPT1B (carnitine palmitoyltransferase 1B)
- CPT2 (carnitine palmitoyltransferase 2)
- DGAT1 (diacylglycerol O-acyltransferase 1)
- DGAT2 (diacylglycerol O-acyltransferase 2)
- LIPA (lipase A, lysosomal acid type)
- LIPC (lipase C, hepatic type)
- LIPE (lipase E, hormone sensitive type)
- LIPF (lipase F, gastric type)
- LIPG (lipase G, endothelial type)
- LPL (lipoprotein lipase)
- MGLL (monoglyceride lipase)
- MOGAT1 (monoacylglycerol O-acyltransferase 1)
- MOGAT2 (monoacylglycerol O-acyltransferase 2)
- MOGAT3 (monoacylglycerol O-acyltransferase 3)
- MTTP (microsomal triglyceride transfer protein)
- P4HB (prolyl 4-hydroxylase subunit beta)
- PLB1 (phospholipase B1)
- PNLIP (pancreatic lipase)
- PNLIPRP1 (pancreatic lipase related protein 1)
- PNLIPRP2 (pancreatic lipase related protein 2 (gene/pseudogene))
- PNPLA3 (patatin like domain 3, 1-acylglycerol-3-phosphate O-acyltransferase)
- PNPLA4 (patatin like domain 4, phospholipase and triacylglycerol lipase)
- SLC27A1 (solute carrier family 27 member 1)

Gene list: TG(18:1(9Z)/22:6(4Z,7Z,10Z,13Z,16Z,19Z)/22:6(4Z,7Z,10Z,13Z,16Z,19Z))
Link: http://www.hmdb.ca/metabolites/HMDB50279
